Relations of Homo sapiens C2CD2 in curated interaction databases, through Pathway Commons

C2CD2 interacts with AGK (BioGRID) [PMID 33961781]; ARHGAP10 (IntAct/BioGRID) [PMID 26186194, 28514442, 33961781]; ARHGAP26 (IntAct/BioGRID) [PMID 26186194, 28514442, 33961781]; CA9 (BioGRID) [PMID 28692057]; CACNG4 (BioGRID) [PMID 33961781]; CDC42 (BioGRID) [PMID 31871319]; DYNC1LI1 (IntAct/BioGRID) [PMID 28514442]; DYNC1LI2 (IntAct/BioGRID) [PMID 26186194, 28514442, 33961781]; ELAVL1 (BioGRID) [PMID 19322201]; EPB41 (BioGRID) [PMID 33961781]; FFAR1 (BioGRID) [PMID 33961781]; FLRT1 (BioGRID) [PMID 33961781]; GPR182 (BioGRID) [PMID 33961781]; GPR45 (BioGRID) [PMID 33961781]; HLA-DPB1 (BioGRID) [PMID 33961781]; HNRNPL (BioGRID) [PMID 28611215]; MFSD4A (BioGRID) [PMID 33961781]; MGARP (BioGRID) [PMID 33961781]; P2RY8 (BioGRID) [PMID 33961781]; PCDHB3 (BioGRID) [PMID 33961781]; PIGH (BioGRID) [PMID 33961781]; RAC1 (BioGRID) [PMID 31871319]; RAC2 (BioGRID) [PMID 31871319]; RAC3 (BioGRID) [PMID 31871319]; RAMP3 (BioGRID) [PMID 33961781].
C2CD2 interacts with RHBDD1 (BioGRID) [PMID 31177093]; RHOA (BioGRID) [PMID 31871319]; RHOB (BioGRID) [PMID 31871319]; RHOC (BioGRID) [PMID 31871319]; RHOD (BioGRID) [PMID 31871319]; RHOF (BioGRID) [PMID 31871319]; RHOH (BioGRID) [PMID 31871319]; RHOJ (BioGRID) [PMID 31871319]; SEC14L1 (IntAct/BioGRID) [PMID 26186194, 28514442, 33961781]; SLC2A8 (BioGRID) [PMID 33961781]; TMEM9 (BioGRID) [PMID 33961781]; TNFSF8 (BioGRID) [PMID 33961781]; TOP3B (BioGRID) [PMID 35748872]; TUBA4A (BioGRID) [PMID 33961781]; VPS13C (BioGRID) [PMID 33961781]; ZNG1A (BioGRID) [PMID 33961781]; ZNG1C (BioGRID) [PMID 33961781].